# oleoyl-CoA ligase activity

Organism: Nakaseomyces glabratus CBS 138
Source: Gene Ontology annotations
Aspect: molecular function
Evidence codes: IEA electronic annotation

Catalysis of the reaction: ATP + oleic acid + CoA = AMP + diphosphate + oleoyl-CoA.

Genes annotated directly (1):
- FAA1 (long-chain fatty acid-CoA ligase FAA1): enables, IEA

Identifier: GO:0090434
Synonyms: oleoyl-CoA synthetase activity
Parent terms: is a long-chain fatty acid-CoA ligase activity
